primary localized cutaneous amyloidosis 3
Danio rerio, Alliance of Genome Resources disease annotations

A primary cutaneous amyloidosis that is characterized by deposits of keratinocyte-derived amyloid in the skin and that has material basis in homozygous or compound heterozygous mutation in the GPNMB gene on chromosome 7p15. Onset occurs before puberty and involves macular or reticulate hyperpigmentation admixed with symmetrically distributed guttate hypopigmented and hyperpigmented lesions.

Identifier: DOID:0080932
Synonyms: ACD; amyloidosis cutis dyschromica; GPNMB-related condition; PLCA3
Parent terms: is a primary cutaneous amyloidosis
Evidence codes: IEA electronic annotation

Associated genes (1):
- gpnmb (glycoprotein nmb): implicated via orthology, IEA based on GPNMB (Hsa)
